IOPANOIC ACID
Homo sapiens, DSigDB

Evidence: text mining of abstracts

Genes named with it (1):
- PRG4 (proteoglycan 4): PMID 22434082, 20403357, 23959146, 24383450, 23397585, 23397585
